# rRNA catabolic process

Organism: Dictyostelium discoideum
Source: Gene Ontology annotations
Aspect: biological process
Evidence codes: IBA biological aspect of ancestor; IEA electronic annotation

The chemical reactions and pathways resulting in the breakdown of rRNA, ribosomal RNA, a structural constituent of ribosomes.

Genes annotated directly (1):
- DDB_G0293614 (hypothetical protein): involved in, IBA; IEA

Genes annotated directly: involved in, IBA (9):
DDB_G0268186 DDB_G0271100 DDB_G0271396 DDB_G0272997 DDB_G0280251 DDB_G0284053 DDB_G0291328 DDB_G0292692 xrn1

Identifier: GO:0016075
Synonyms: rRNA breakdown; rRNA catabolism; rRNA degradation
Parent terms: is a RNA catabolic process; is a rRNA metabolic process
